Gene set: congenital pseudoarthrosis of the clavicle
Species: Homo sapiens
Database: Harmonizome dataset HPO Gene-Disease Associations
Description: The two portions of the clavicle (corresponding to the two primary ossification centers of the clavicle) are connected by a fibrous bridge that is contiguous with the periosteum, and a synovial membrane develops, resulting in a clavicle with a bipartite appearance radiographically. Congenital pseudarthrosis of the clavicle generally presents as a painless mass or swelling over the clavicle. (Human Phenotype Ontology, HP_0006585)
Link: http://compbio.charite.de/hpoweb/showterm?id=HP:0006585
Set type: phenotype
Association: gene-phenotype associations by mapping disease genes to disease phenotypes
Measurement: association by data aggregation

Genes (4):
EFNB1, LMNA, WNT7A, ZMPSTE24
